G6PD deficiency
Homo sapiens, GenCC gene-disease validity submissions

Identifier: MONDO:0005775

Genes (1):
- G6PD (glucose-6-phosphate dehydrogenase): definitive (x-linked, ClinGen) PMID:8081374 PMID:10782016
